Organism: Homo sapiens
Source: Harmonizome dataset Pathway Commons Protein-Protein Interactions
Set type: interacting protein
Association: protein-protein associations from low-throughput or high-throughput protein-protein interaction data
Measurement: association by data aggregation

Genes (7):
- CCNG1 (cyclin G1)
- EEF1G (eukaryotic translation elongation factor 1 gamma)
- KAT5 (lysine acetyltransferase 5)
- LRIF1 (ligand dependent nuclear receptor interacting factor 1)
- PRKAA1 (protein kinase AMP-activated catalytic subunit alpha 1)
- RIF1 (replication timing regulatory factor 1)
- SETDB1 (SET domain bifurcated histone lysine methyltransferase 1)

Set: PLEKHA4
pleckstrin homology domain containing, family A (phosphoinositide binding specific) member 4.  (NCBI Entrez Gene Database, 57664)
Link: http://www.ncbi.nlm.nih.gov/gene/57664
